# PMC3068163__F1

Organism: Homo sapiens
Source: Harmonizome dataset PFOCR Pathway Figure Associations 2024
Set type: pathway
Association: protein-pathway associations extracted from figures in published literature
Measurement: association by literature curation

Melanoma Molecular Disease Model (Pathway Figure Optical Character Recognition, )

Genes (13):
- BAD (BCL2 associated agonist of cell death)
- BAX (BCL2 associated X, apoptosis regulator)
- BID (BH3 interacting domain death agonist)
- BRAF (B-Raf proto-oncogene, serine/threonine kinase)
- CDK4 (cyclin dependent kinase 4)
- CDK6 (cyclin dependent kinase 6)
- GNA11 (G protein subunit alpha 11)
- GNAQ (G protein subunit alpha q)
- MDM2 (MDM2 proto-oncogene)
- MITF (melanocyte inducing transcription factor)
- MTOR (mechanistic target of rapamycin kinase)
- NRAS (NRAS proto-oncogene, GTPase)
- PTEN (phosphatase and tensin homolog)

Study: PMC3068163
Link: https://pfocr.wikipathways.org/figures/PMC3068163__F1.html
